Organism: Homo sapiens
Source: miEAA, TAM Function precursor

microRNAs (6):
hsa-mir-378a, hsa-mir-378b, hsa-mir-378c, hsa-mir-378e, hsa-mir-378f, hsa-mir-378g

microRNA set: Cytoskeleton Remodeling
